Organism: Homo sapiens
Source: DSigDB
Evidence: text mining of abstracts

Genes named with it (4):
- CFB (complement factor B): PMID 20866757, 23566050, 23388324, 21070673, 24072926, 23661617
- CYREN (cell cycle regulator of NHEJ): PMID 21940844, 24839842, 21587180, 22966835, 24029054, 23668045
- IL6 (interleukin 6): PMID 24205139, 20152824, 20230612, 20230612, 23006534, 23006534
- PMP2 (peripheral myelin protein 2): PMID 20441266, 21557433, 23737362, 22830679, 20336246

Compound: HELIUM
